# PD096132

Organism: Homo sapiens
Source: Probes & Drugs

Targets (14):
- L3MBTL1 (L3MBTL histone methyl-lysine binding protein 1): biochemical pActivity 6.05
- MEN1 (menin 1): biochemical pActivity 4.45
- KMT2A (lysine methyltransferase 2A): biochemical pActivity 4.45
- FBXO3 (F-box protein 3): biochemical pActivity 4.35
- POLB (DNA polymerase beta): biochemical pActivity 4.7
- LMNA (lamin A/C): biochemical pActivity 4.5
- MAPT (microtubule associated protein tau): biochemical pActivity 4.55
- TGR: biochemical pActivity 4.75
- CAWG_05553: cellular pActivity 5.86
- MAPK1 (mitogen-activated protein kinase 1): biochemical pActivity 4.8
- RORC (RAR related orphan receptor C): biochemical pActivity 5.65
- HTT (huntingtin): biochemical pActivity 5.25
- KDM4E (lysine demethylase 4E): biochemical pActivity 4.6
- PDLIM7 (PDZ and LIM domain 7): cellular pActivity 5.0
